Organism: Homo sapiens
Source: miEAA, MNDR precursor

microRNAs (437):
hsa-let-7a-1, hsa-let-7a-2, hsa-let-7a-3, hsa-let-7b, hsa-let-7c, hsa-let-7d, hsa-let-7e, hsa-let-7f-1, hsa-let-7f-2, hsa-let-7g, hsa-let-7i, hsa-mir-1-1, hsa-mir-1-2, hsa-mir-100, hsa-mir-101-1, hsa-mir-101-2, hsa-mir-103a-1, hsa-mir-103a-2, hsa-mir-103b-1, hsa-mir-103b-2, hsa-mir-105-1, hsa-mir-105-2, hsa-mir-106a, hsa-mir-106b, hsa-mir-10a,
hsa-mir-10b, hsa-mir-1180, hsa-mir-1207, hsa-mir-122, hsa-mir-1224, hsa-mir-1225, hsa-mir-1227, hsa-mir-1228, hsa-mir-1229, hsa-mir-1233-1, hsa-mir-1233-2, hsa-mir-1234, hsa-mir-1236, hsa-mir-124-1, hsa-mir-124-2, hsa-mir-124-3, hsa-mir-1245b, hsa-mir-1247, hsa-mir-1249, hsa-mir-125a, hsa-mir-125b-1, hsa-mir-125b-2, hsa-mir-126, hsa-mir-1266, hsa-mir-127,
hsa-mir-1271, hsa-mir-128-1, hsa-mir-128-2, hsa-mir-1285-1, hsa-mir-1285-2, hsa-mir-1287, hsa-mir-129-1, hsa-mir-129-2, hsa-mir-1296, hsa-mir-1301, hsa-mir-1302-1, hsa-mir-1302-2, hsa-mir-1302-3, hsa-mir-1302-4, hsa-mir-1302-5, hsa-mir-1302-6, hsa-mir-1302-7, hsa-mir-1302-8, hsa-mir-1307, hsa-mir-130a, hsa-mir-130b, hsa-mir-132, hsa-mir-133a-1, hsa-mir-133a-2, hsa-mir-133b,
hsa-mir-134, hsa-mir-135a-1, hsa-mir-135a-2, hsa-mir-135b, hsa-mir-136, hsa-mir-137, hsa-mir-138-1, hsa-mir-138-2, hsa-mir-139, hsa-mir-140, hsa-mir-141, hsa-mir-142, hsa-mir-143, hsa-mir-144, hsa-mir-145, hsa-mir-146a, hsa-mir-146b, hsa-mir-148a, hsa-mir-148b, hsa-mir-149, hsa-mir-150, hsa-mir-151a, hsa-mir-152, hsa-mir-153-1, hsa-mir-153-2,
hsa-mir-154, hsa-mir-155, hsa-mir-15a, hsa-mir-15b, hsa-mir-16-1, hsa-mir-16-2, hsa-mir-17, hsa-mir-181a-1, hsa-mir-181a-2, hsa-mir-181b-1, hsa-mir-181b-2, hsa-mir-181c, hsa-mir-181d, hsa-mir-182, hsa-mir-183, hsa-mir-185, hsa-mir-186, hsa-mir-187, hsa-mir-188, hsa-mir-18a, hsa-mir-18b, hsa-mir-1909, hsa-mir-190a, hsa-mir-191, hsa-mir-1912,
hsa-mir-1915, hsa-mir-192, hsa-mir-193a, hsa-mir-193b, hsa-mir-194-1, hsa-mir-194-2, hsa-mir-195, hsa-mir-196a-1, hsa-mir-196a-2, hsa-mir-196b, hsa-mir-197, hsa-mir-199a-1, hsa-mir-199a-2, hsa-mir-199b, hsa-mir-19a, hsa-mir-19b-1, hsa-mir-19b-2, hsa-mir-200a, hsa-mir-200b, hsa-mir-200c, hsa-mir-202, hsa-mir-204, hsa-mir-205, hsa-mir-208a, hsa-mir-208b,
hsa-mir-20a, hsa-mir-20b, hsa-mir-21, hsa-mir-210, hsa-mir-211, hsa-mir-212, hsa-mir-214, hsa-mir-215, hsa-mir-216a, hsa-mir-216b, hsa-mir-217, hsa-mir-218-1, hsa-mir-218-2, hsa-mir-219a-1, hsa-mir-22, hsa-mir-221, hsa-mir-222, hsa-mir-223, hsa-mir-224, hsa-mir-2355, hsa-mir-23a, hsa-mir-23b, hsa-mir-24-1, hsa-mir-24-2, hsa-mir-25,
hsa-mir-26a-1, hsa-mir-26a-2, hsa-mir-26b, hsa-mir-27a, hsa-mir-27b, hsa-mir-28, hsa-mir-296, hsa-mir-299, hsa-mir-29a, hsa-mir-29b-1, hsa-mir-29b-2, hsa-mir-29c, hsa-mir-301a, hsa-mir-301b, hsa-mir-302a, hsa-mir-302b, hsa-mir-302c, hsa-mir-302d, hsa-mir-3065, hsa-mir-30a, hsa-mir-30b, hsa-mir-30c-1, hsa-mir-30c-2, hsa-mir-30d, hsa-mir-30e,
hsa-mir-31, hsa-mir-3130-1, hsa-mir-3130-2, hsa-mir-3151, hsa-mir-3179-1, hsa-mir-3179-2, hsa-mir-3179-3, hsa-mir-3186, hsa-mir-32, hsa-mir-320a, hsa-mir-320b-1, hsa-mir-320b-2, hsa-mir-320c-1, hsa-mir-320c-2, hsa-mir-320d-1, hsa-mir-320d-2, hsa-mir-323a, hsa-mir-323b, hsa-mir-324, hsa-mir-326, hsa-mir-328, hsa-mir-329-1, hsa-mir-329-2, hsa-mir-330, hsa-mir-331,
hsa-mir-335, hsa-mir-337, hsa-mir-338, hsa-mir-339, hsa-mir-33a, hsa-mir-33b, hsa-mir-340, hsa-mir-342, hsa-mir-345, hsa-mir-346, hsa-mir-34a, hsa-mir-34b, hsa-mir-34c, hsa-mir-361, hsa-mir-362, hsa-mir-363, hsa-mir-365a, hsa-mir-365b, hsa-mir-367, hsa-mir-369, hsa-mir-370, hsa-mir-371a, hsa-mir-372, hsa-mir-373, hsa-mir-374a,
hsa-mir-374b, hsa-mir-375, hsa-mir-376a-1, hsa-mir-376a-2, hsa-mir-376b, hsa-mir-376c, hsa-mir-377, hsa-mir-378a, hsa-mir-378d-1, hsa-mir-378d-2, hsa-mir-379, hsa-mir-381, hsa-mir-382, hsa-mir-383, hsa-mir-384, hsa-mir-3940, hsa-mir-409, hsa-mir-410, hsa-mir-411, hsa-mir-421, hsa-mir-423, hsa-mir-424, hsa-mir-425, hsa-mir-431, hsa-mir-432,
hsa-mir-433, hsa-mir-449b, hsa-mir-449c, hsa-mir-450a-1, hsa-mir-450a-2, hsa-mir-450b, hsa-mir-452, hsa-mir-454, hsa-mir-455, hsa-mir-483, hsa-mir-485, hsa-mir-487a, hsa-mir-487b, hsa-mir-488, hsa-mir-489, hsa-mir-490, hsa-mir-491, hsa-mir-493, hsa-mir-494, hsa-mir-495, hsa-mir-497, hsa-mir-498, hsa-mir-499a, hsa-mir-499b, hsa-mir-500a,
hsa-mir-500b, hsa-mir-501, hsa-mir-502, hsa-mir-503, hsa-mir-504, hsa-mir-505, hsa-mir-506, hsa-mir-508, hsa-mir-509-1, hsa-mir-509-2, hsa-mir-509-3, hsa-mir-510, hsa-mir-511, hsa-mir-512-1, hsa-mir-512-2, hsa-mir-513a-1, hsa-mir-513a-2, hsa-mir-513b, hsa-mir-513c, hsa-mir-514a-1, hsa-mir-514a-2, hsa-mir-514a-3, hsa-mir-515-1, hsa-mir-515-2, hsa-mir-516a-1,
hsa-mir-516a-2, hsa-mir-516b-1, hsa-mir-516b-2, hsa-mir-517a, hsa-mir-517c, hsa-mir-518a-1, hsa-mir-518a-2, hsa-mir-518c, hsa-mir-518e, hsa-mir-518f, hsa-mir-519a-1, hsa-mir-519a-2, hsa-mir-519b, hsa-mir-519c, hsa-mir-519d, hsa-mir-519e, hsa-mir-520a, hsa-mir-520b, hsa-mir-520c, hsa-mir-520d, hsa-mir-520e, hsa-mir-520f, hsa-mir-520g, hsa-mir-521-1, hsa-mir-521-2,
hsa-mir-522, hsa-mir-523, hsa-mir-524, hsa-mir-525, hsa-mir-526a-1, hsa-mir-526a-2, hsa-mir-526b, hsa-mir-527, hsa-mir-532, hsa-mir-539, hsa-mir-541, hsa-mir-542, hsa-mir-543, hsa-mir-545, hsa-mir-548a-1, hsa-mir-548a-2, hsa-mir-548a-3, hsa-mir-548b, hsa-mir-548c, hsa-mir-548d-1, hsa-mir-548d-2, hsa-mir-550a-1, hsa-mir-550a-2, hsa-mir-550a-3, hsa-mir-550b-1,
hsa-mir-550b-2, hsa-mir-552, hsa-mir-561, hsa-mir-570, hsa-mir-574, hsa-mir-582, hsa-mir-584, hsa-mir-589, hsa-mir-590, hsa-mir-593, hsa-mir-598, hsa-mir-605, hsa-mir-615, hsa-mir-616, hsa-mir-619, hsa-mir-624, hsa-mir-625, hsa-mir-627, hsa-mir-628, hsa-mir-629, hsa-mir-642a, hsa-mir-642b, hsa-mir-652, hsa-mir-654, hsa-mir-655,
hsa-mir-659, hsa-mir-660, hsa-mir-665, hsa-mir-668, hsa-mir-670, hsa-mir-671, hsa-mir-675, hsa-mir-7-1, hsa-mir-7-2, hsa-mir-7-3, hsa-mir-708, hsa-mir-744, hsa-mir-758, hsa-mir-760, hsa-mir-766, hsa-mir-767, hsa-mir-769, hsa-mir-770, hsa-mir-873, hsa-mir-874, hsa-mir-885, hsa-mir-9-1, hsa-mir-9-2, hsa-mir-9-3, hsa-mir-92a-1,
hsa-mir-92a-2, hsa-mir-92b, hsa-mir-93, hsa-mir-941-1, hsa-mir-941-3, hsa-mir-941-4, hsa-mir-942, hsa-mir-95, hsa-mir-96, hsa-mir-98, hsa-mir-99a, hsa-mir-99b

microRNA set: Parkinson disease
